FEZF2 (FEZ family zinc finger 2)
Homo sapiens, ChEA3 tissue library, lung

Content: genes co-expressed with the factor in samples of this tissue

Co-expressed genes (300):
FOXB2, ZFHX3, SPINT5P, AC084290.2, SPINT4, SULT1C3, AC024067.1, AIMP1P2, SETD6P1, ANK3, RP11-494I9.1, ERBB4, GLRX5, SERTM2, ITPR2, MTCO1P46, NOVA2, FAM13A, STUM, COBLL1, SP8, ASAH2B, SPINK1, NRSN1, RP11-206P5.2,
RPL37P3, GSG1L, GPC4, RP11-651K21.1, RP11-344N10.4, RP11-44F21.4, CTD-2024I7.1, SPINK13, RPL17P11, RP1-224A6.8, DNM1P47, TINAG, HS3ST4, LRRK2, PDCL2P1, DPP4, LLNLF-18A12.1, PHKBP2, WDFY3, PLLP, FAM184A, AC114812.9, SKOR2, SMG1P1, SYNE1,
RP11-507F16.1, AP000641.1, AC022819.1, AC005086.3, ASH1L, WASF1P1, CERKL, CTC-250P20.1, UCN3, MTCO2P19, ZNF354B, RP11-341B24.3, ENAM, TULP4, GUSBP9, ZBTB20, UBR3, RP11-72K17.2, RP1-72E17.2, RP1-90J4.2, FNIP2, HABP2, FAXC, FCF1P8, NBEAL1,
BMP2K, PPEF2, RP11-598O12.1, IGLC7, PPP1R12B, DNAJC19P1, SLCO4C1, DMXL1, RREB1, TLR3, DDX53, UTRN, DDX3P1, MALRD1, HOOK3, OR5P3, RP11-206P5.1, UBR2, CYP4A44P, PLCG2, AFF1, NDUFB1, VPS13D, DOCK4, RP11-17E4.1,
WDR74, RP11-160A9.3, FGD4, RC3H1, NR3C2, HSPE1P13, KMT2C, GON4L, AC002429.4, MTRNR2L11, TPMTP2, NOD1, ZNF385B, NDUFB5P2, CHIT1, RP11-351O1.4, NOS3, RP11-795J1.2, ST8SIA4, HIPK3, BNIP3P20, AL137164.1, TIMM9P1, FBXW7, HERC1,
CDKL2, PURA, DIAPH2, ATP6V0E1P1, ZNF415P1, TNRC6B, MTND4P10, PTCHD1, RALGAPA2, NDUFB4P6, USP53, RAPH1, ZNF460, RP11-731D1.3, RP11-384L8.2, RP11-467P22.5, ATF6, MTCO3P19, IL31RA, RP3-425P12.4, CYP7B1, TMEM14EP, FCHO2, ATXN1, ALDH8A1,
VPS13C, ARID1B, PLA2G4E, ZNF397, NOTCH2NLA, SAMD11P1, RP11-437B10.1, CH17-472G23.4, KANSL1L, ABCA1, EFNA5, SPG11, NDUFA8P1, RPS29P22, RP11-541H12.1, AC114812.10, RP11-44M6.3, LRP2BP, AC023283.1, FAM149A, ZBTB37, NCALD, RP11-21M7.2, CUL3, BLTP1,
PARP14, RP11-611O2.6, RP11-274B21.1, RP11-673D15.7, IFNK, CMAHP, STARD9, CTD-2381F24.1, BNIP3P22, SKIL, MYCBP2, ARHGEF38, NDUFV3, SORBS2, LMO3, TRANK1, ELK4, SMG1P4, DNAJB3P, YY1P1, TEP1, CPEB4, STAB1, TENT5A, REPS2,
AKAP13, TSPAN7, ARHGEF12, HEPACAM, RGPD5, NDUFA3P2, DOCK9, TANC1, FAM20A, IGHV1OR15-9, AC234582.1, SPG7, SNRPGP4, ZNF442, BRAF, BAZ2B, RP11-263C24.3, MAST4, SNX25, DGKH, BTBD7P1, AC012066.1, SACK1A, RP11-167P22.4, ANKRD50,
UGT1A5, RP11-38O23.4, RP11-1070B7.3, GMFB, RPSAP48, ATAD2B, SHROOM3, ZDHHC21, AP3B2, RAPGEF5, ADAD1P2, ZFYVE16, NPM1P40, TFPI, LNPEP, ARHGAP31, BMPR2, NBPF19, RP11-1070B7.1, RP4-569D19.5, MYO1D, AC092642.1, ATG2B, ZNF302, SPAG9,
IL6R, AC005741.2, MDM4, IGHV1-24, CHD9, ZNF91, U51561.1, RP11-861L17.2, GDPGP1, MYO6, GANC, MACF1, TOR1AIP2, CACNA1D, RP11-415D17.1, FMN1, BRWD1, NPIPB4, PCNX1, TTC28, JAK2, SNX29, RP11-180P8.4, RP11-384A12.1, INSR,
HECW2, RNF168, COL4A4, TTN, HSPD1P11, DOP1A, CFAP221, SNRPGP18, INO80D, SMG1P3, TPH1, ZNF254, MTND4LP9, TDRD3, PLCE1, CYCSP23, ZNG1C, AC069063.1, BTBD9, TDRD6, ZNF160, OCLN, BMP2KL, ARHGAP42, NDNF
